oxidoreductase activity, acting on a sulfur group of donors, disulfide as acceptor (GO:0016671)
Homo sapiens, miEAA, GO Annotations indirect mature

microRNAs (223):
hsa-miR-3714, hsa-miR-4743-5p, hsa-miR-302d-3p, hsa-miR-4764-5p, hsa-miR-1233-3p, hsa-miR-503-5p, hsa-miR-4635, hsa-miR-520e-3p, hsa-miR-3926, hsa-miR-7847-3p, hsa-miR-5192, hsa-miR-17-5p, hsa-miR-615-3p, hsa-miR-6069, hsa-miR-365b-3p, hsa-miR-6839-5p, hsa-miR-552-3p, hsa-miR-302e, hsa-miR-424-5p, hsa-miR-4284, hsa-miR-590-3p, hsa-miR-4653-3p, hsa-miR-302c-3p, hsa-miR-575, hsa-miR-7157-5p,
hsa-miR-3115, hsa-miR-3689a-3p, hsa-miR-4531, hsa-miR-106b-5p, hsa-miR-24-3p, hsa-miR-520a-3p, hsa-miR-3609, hsa-miR-4731-5p, hsa-miR-3122, hsa-miR-526b-3p, hsa-miR-520c-3p, hsa-miR-4254, hsa-miR-4644, hsa-miR-3140-3p, hsa-miR-1343-3p, hsa-miR-8085, hsa-miR-539-5p, hsa-miR-520g-3p, hsa-miR-411-5p, hsa-miR-4738-3p, hsa-miR-6717-5p, hsa-miR-3135b, hsa-miR-15b-5p, hsa-miR-3149, hsa-miR-5683,
hsa-miR-6890-5p, hsa-miR-21-3p, hsa-miR-510-3p, hsa-miR-3652, hsa-miR-544b, hsa-miR-5703, hsa-miR-6864-3p, hsa-miR-4698, hsa-miR-4775, hsa-miR-4657, hsa-miR-585-3p, hsa-miR-3689b-3p, hsa-miR-8053, hsa-miR-5589-5p, hsa-miR-1200, hsa-miR-20b-5p, hsa-miR-302a-3p, hsa-miR-520d-3p, hsa-miR-4306, hsa-miR-574-5p, hsa-miR-6783-3p, hsa-miR-1199-5p, hsa-miR-145-3p, hsa-miR-16-5p, hsa-miR-4781-3p,
hsa-miR-3690, hsa-miR-6780a-5p, hsa-miR-6506-5p, hsa-miR-20a-5p, hsa-miR-6872-3p, hsa-miR-5008-5p, hsa-miR-6893-5p, hsa-miR-3605-5p, hsa-miR-1273h-5p, hsa-miR-1304-5p, hsa-miR-7161-5p, hsa-miR-519e-5p, hsa-miR-4289, hsa-miR-6089, hsa-miR-1268b, hsa-miR-6867-5p, hsa-miR-3074-5p, hsa-miR-4755-5p, hsa-miR-4430, hsa-miR-5006-3p, hsa-miR-8073, hsa-miR-675-5p, hsa-miR-302b-3p, hsa-miR-4466, hsa-miR-296-5p,
hsa-miR-653-5p, hsa-miR-3928-3p, hsa-miR-219b-3p, hsa-miR-6878-5p, hsa-miR-372-3p, hsa-miR-6773-5p, hsa-miR-506-5p, hsa-miR-93-5p, hsa-miR-497-5p, hsa-miR-106a-5p, hsa-miR-887-5p, hsa-miR-4709-3p, hsa-miR-644a, hsa-miR-4524a-5p, hsa-miR-4638-3p, hsa-miR-7977, hsa-miR-6788-5p, hsa-miR-30c-1-3p, hsa-miR-4680-5p, hsa-miR-4524b-5p, hsa-miR-221-5p, hsa-miR-6779-5p, hsa-miR-5000-3p, hsa-miR-4516, hsa-miR-199b-5p,
hsa-miR-6751-3p, hsa-miR-548ah-5p, hsa-miR-3929, hsa-miR-195-5p, hsa-miR-7-5p, hsa-miR-8087, hsa-miR-1-3p, hsa-miR-512-3p, hsa-miR-874-5p, hsa-miR-329-5p, hsa-miR-6507-5p, hsa-miR-8063, hsa-miR-642a-5p, hsa-miR-378j, hsa-miR-548s, hsa-miR-3689c, hsa-miR-3170, hsa-miR-670-3p, hsa-miR-15a-5p, hsa-miR-3622b-5p, hsa-miR-1268a, hsa-miR-3915, hsa-miR-935, hsa-miR-199a-5p, hsa-miR-4752,
hsa-miR-4786-5p, hsa-miR-3913-5p, hsa-miR-4310, hsa-miR-106a-3p, hsa-miR-1287-5p, hsa-miR-3190-3p, hsa-miR-1225-3p, hsa-miR-122b-3p, hsa-miR-548u, hsa-miR-5089-5p, hsa-miR-3934-5p, hsa-miR-520h, hsa-miR-520b-3p, hsa-miR-4668-3p, hsa-miR-619-5p, hsa-miR-6808-5p, hsa-miR-4478, hsa-miR-4446-5p, hsa-miR-136-5p, hsa-miR-6761-5p, hsa-miR-4716-5p, hsa-miR-373-3p, hsa-miR-4324, hsa-miR-4633-5p, hsa-miR-378a-3p,
hsa-miR-4302, hsa-miR-4434, hsa-miR-193b-5p, hsa-miR-103a-3p, hsa-miR-1306-5p, hsa-miR-6807-5p, hsa-miR-6131, hsa-miR-6832-5p, hsa-miR-3672, hsa-miR-646, hsa-miR-4320, hsa-miR-3663-5p, hsa-miR-6838-5p, hsa-miR-383-3p, hsa-miR-3116, hsa-miR-302f, hsa-miR-515-5p, hsa-miR-450b-5p, hsa-miR-3185, hsa-miR-7158-3p, hsa-miR-30b-3p, hsa-miR-4746-3p, hsa-miR-6855-5p, hsa-miR-185-5p, hsa-miR-940,
hsa-miR-6765-5p, hsa-miR-5581-3p, hsa-miR-6505-3p, hsa-miR-4436a, hsa-miR-6724-5p, hsa-miR-365a-3p, hsa-miR-450a-1-3p, hsa-miR-1265, hsa-miR-519d-3p, hsa-miR-645, hsa-miR-4676-5p, hsa-miR-7151-3p, hsa-miR-610, hsa-miR-107, hsa-miR-6513-5p, hsa-miR-6833-5p, hsa-miR-4491, hsa-miR-6818-5p, hsa-miR-7152-5p, hsa-miR-30c-2-3p, hsa-miR-873-3p, hsa-miR-6731-5p, hsa-miR-203b-3p
